# cellular response to acetaldehyde

Organism: Mus musculus
Source: Gene Ontology annotations
Aspect: biological process
Evidence codes: IEA electronic annotation

Any process that results in a change in state or activity of a cell (in terms of movement, secretion, enzyme production, gene expression, etc.) as a result of an acetaldehyde stimulus.

Genes annotated directly: involved in, IEA (4):
Timp1, Actg2, Tgfb1, Col1a1

Identifier: GO:1905641
Parent terms: is a cellular response to aldehyde; is a response to acetaldehyde
